protein tyrosine/serine/threonine phosphatase activity
Candida parapsilosis CDC317, Gene Ontology annotations

Catalysis of the reactions: protein serine + H2O = protein serine + phosphate; protein threonine phosphate + H2O = protein threonine + phosphate; and protein tyrosine phosphate + H2O = protein tyrosine + phosphate.

Identifier: GO:0008138
Parent terms: is a phosphoprotein phosphatase activity
Aspect: molecular function
Evidence codes: IEA electronic annotation

Genes annotated directly: enables, IEA (4):
CDC14, CPAR2_105390, TEP1, YVH1
